# Brachydactyly type A1 ORPHA:93388

Organism: Homo sapiens
Source: Enrichr library Orphanet Augmented 2021
Set type: genes associated with a disease
Resource: http://www.orphadata.org/

Genes (103):
- AADAT (aminoadipate aminotransferase)
- ADAMTSL1 (ADAMTS like 1)
- ADCY6 (adenylate cyclase 6)
- AMOTL2 (angiomotin like 2)
- ANTXR1 (ANTXR cell adhesion molecule 1)
- ARSJ (arylsulfatase family member J)
- BCAR1 (BCAR1 scaffold protein, Cas family member)
- BICC1 (BicC family RNA binding protein 1)
- BMPR1B (bone morphogenetic protein receptor type 1B)
- CA12 (carbonic anhydrase 12)
- CALD1 (caldesmon 1)
- CAP2 (cyclase associated actin cytoskeleton regulatory protein 2)
- CCN1 (cellular communication network factor 1)
- CCN2 (cellular communication network factor 2)
- CDH11 (cadherin 11)
- CHST3 (carbohydrate sulfotransferase 3)
- CNN3 (calponin 3)
- COL12A1 (collagen type XII alpha 1 chain)
- COL16A1 (collagen type XVI alpha 1 chain)
- COL1A1 (collagen type I alpha 1 chain)
- COL4A2 (collagen type IV alpha 2 chain)
- CREB3L1 (cAMP responsive element binding protein 3 like 1)
- DDAH1 (dimethylarginine dimethylaminohydrolase 1)
- DENND2B (DENN domain containing 2B)
- DNAH5 (dynein axonemal heavy chain 5)
- EGFR (epidermal growth factor receptor)
- ENAH (ENAH actin regulator)
- EPS8 (EGFR pathway substrate 8, signaling adaptor)
- FAM114A1 (family with sequence similarity 114 member A1)
- FARP1 (FERM, ARH/RhoGEF and pleckstrin domain protein 1)
- FAT1 (FAT atypical cadherin 1)
- FBLIM1 (filamin binding LIM protein 1)
- FERMT2 (FERM domain containing kindlin 2)
- FIBIN (fin bud initiation factor homolog)
- FKBP10 (FKBP prolyl isomerase 10)
- FKBP9 (FKBP prolyl isomerase 9)
- FLRT3 (fibronectin leucine rich transmembrane protein 3)
- FN1 (fibronectin 1)
- FSTL1 (follistatin like 1)
- GDF5 (growth differentiation factor 5)
- GNA11 (G protein subunit alpha 11)
- GNG12 (G protein subunit gamma 12)
- GPC6 (glypican 6)
- GPR39 (G protein-coupled receptor 39)
- GPX8 (glutathione peroxidase 8 (putative))
- HAS2 (hyaluronan synthase 2)
- IGFBP5 (insulin like growth factor binding protein 5)
- IHH (Indian hedgehog signaling molecule)
- KIRREL1 (kirre like nephrin family adhesion molecule 1)
- KITLG (KIT ligand)
- LAMB1 (laminin subunit beta 1)
- LARP6 (La ribonucleoprotein 6, translational regulator)
- LIFR (LIF receptor subunit alpha)
- LOX (lysyl oxidase)
- LRIG3 (leucine rich repeats and immunoglobulin like domains 3)
- LURAP1L (leucine rich adaptor protein 1 like)
- MAGI1 (membrane associated guanylate kinase, WW and PDZ domain containing 1)
- MID1 (midline 1)
- MPDZ (multiple PDZ domain crumbs cell polarity complex component)
- MYO10 (myosin X)
- NCKAP1 (NCK associated protein 1)
- NR2F1 (nuclear receptor subfamily 2 group F member 1)
- NR2F2 (nuclear receptor subfamily 2 group F member 2)
- NTN4 (netrin 4)
- OSR1 (odd-skipped related transcription factor 1)
- P4HA2 (prolyl 4-hydroxylase subunit alpha 2)
- PARD3B (par-3 family cell polarity regulator beta)
- PARVA (parvin alpha)
- PLCB4 (phospholipase C beta 4)
- PLOD2 (procollagen-lysine,2-oxoglutarate 5-dioxygenase 2)
- PLPP3 (phospholipid phosphatase 3)
- PLS3 (plastin 3)
- PPIC (peptidylprolyl isomerase C)
- PRICKLE2 (prickle planar cell polarity protein 2)
- PRKD1 (protein kinase D1)
- PTPN21 (protein tyrosine phosphatase non-receptor type 21)
- PTPRF (protein tyrosine phosphatase receptor type F)
- RND3 (Rho family GTPase 3)
- S100A16 (S100 calcium binding protein A16)
- SCARA3 (scavenger receptor class A member 3)
- SH3BP4 (SH3 domain binding protein 4)
- SH3D19 (SH3 domain containing 19)
- SHROOM3 (shroom family member 3)
- SLC16A2 (solute carrier family 16 member 2)
- SLC2A10 (solute carrier family 2 member 10)
- SLC44A3 (solute carrier family 44 member 3)
- SNAI2 (snail family transcriptional repressor 2)
- SNX7 (sorting nexin 7)
- SOX9 (SRY-box transcription factor 9)
- SPATS2L (spermatogenesis associated serine rich 2 like)
- SRPX2 (sushi repeat containing protein X-linked 2)
- TEAD1 (TEA domain transcription factor 1)
- TGFB2 (transforming growth factor beta 2)
- THSD4 (thrombospondin type 1 domain containing 4)
- TJP1 (tight junction protein 1)
- TMEM47 (transmembrane protein 47)
- TMEM98 (transmembrane protein 98)
- TNC (tenascin C)
- TPM1 (tropomyosin 1)
- TSPAN6 (tetraspanin 6)
- UACA (uveal autoantigen with coiled-coil domains and ankyrin repeats)
- WWTR1 (WW domain containing transcription regulator 1)
- YAP1 (Yes1 associated transcriptional regulator)
